Gene set: GOBP_LIPOPROTEIN_LOCALIZATION
Species: Homo sapiens
Database: MSigDB 2026.2.Hs, GO biological process
Description: lipoprotein localization
Exact source: GO:0044872

Members (23):
- APOB (apolipoprotein B)
- APOE (apolipoprotein E)
- CD36 (CD36 molecule (CD36 blood group))
- LRP1 (LDL receptor related protein 1)
- MIA2 (MIA SH3 domain ER export factor 2)
- MIA3 (MIA SH3 domain ER export factor 3)
- MIR128-1 (microRNA 128-1)
- MIR130B (microRNA 130b)
- MIR148A (microRNA 148a)
- MIR301B (microRNA 301b)
- PGRMC1 (progesterone receptor membrane component 1)
- PPARG (peroxisome proliferator activated receptor gamma)
- PREB (prolactin regulatory element binding)
- PRKCB (protein kinase C beta)
- RXRA (retinoid X receptor alpha)
- SAR1B (secretion associated Ras related GTPase 1B)
- SURF4 (surfeit 4)
- TMEM97 (transmembrane protein 97)
- UNC119 (unc-119 lipid binding chaperone)
- UNC119B (unc-119 lipid binding chaperone B)
- VMP1 (vacuole membrane protein 1)
- ZDHHC17 (zDHHC palmitoyltransferase 17)
- ZDHHC3 (zDHHC palmitoyltransferase 3)
